Phenotype: Cavernous hemangioma
Species: Homo sapiens
Database: Human Phenotype Ontology gene annotations
Description: The presence of a cavernous hemangioma. A hemangioma characterized by large endothelial spaces (caverns) is called a cavernous hemangioma.
Identifier: HP:0001048
Synonyms: Cavernous angioma; Cavernous haemangioma; Collection of dilated blood vessels that forms mass
Parent terms: is a Hemangioma
Child terms with annotated genes: Cavernous hemangioma of the face (2); Cerebral cavernous malformation (6)

Genes with this phenotype in their diseases (24):
- BIN1 (bridging integrator 1): Autosomal dominant centronuclear myopathy (ORPHA:169189, occasional)
- BRAF (B-Raf proto-oncogene, serine/threonine kinase): cardiofaciocutaneous syndrome 1 (OMIM:115150, 1/2); Cardiofaciocutaneous syndrome (ORPHA:1340, frequent)
- CCM2 (CCM2 scaffold protein): Familial cerebral cavernous malformation (ORPHA:221061, frequent)
- DNM2 (dynamin 2): Autosomal dominant centronuclear myopathy (ORPHA:169189, occasional)
- GNPTAB (N-acetylglucosamine-1-phosphate transferase subunits alpha and beta): mucolipidosis type II (OMIM:252500)
- HOXD13 (homeobox D13): VACTERL/VATER association (ORPHA:887, occasional)
- HRAS (HRas proto-oncogene, GTPase): Linear nevus sebaceus syndrome (ORPHA:2612, very frequent)
- IDH1 (isocitrate dehydrogenase (NADP(+)) 1): Metaphyseal chondromatosis with D-2-hydroxyglutaric aciduria (ORPHA:99646, occasional)
- KRAS (KRas proto-oncogene, GTPase): Linear nevus sebaceus syndrome (ORPHA:2612, very frequent); cardiofaciocutaneous syndrome 1 (OMIM:115150, 1/2); Cardiofaciocutaneous syndrome (ORPHA:1340, frequent)
- KRIT1 (KRIT1 ankyrin repeat containing): Familial cerebral cavernous malformation (ORPHA:221061, frequent)
- MAP2K1 (mitogen-activated protein kinase kinase 1): cardiofaciocutaneous syndrome 1 (OMIM:115150, 1/2); Cardiofaciocutaneous syndrome (ORPHA:1340, frequent)
- MAP2K2 (mitogen-activated protein kinase kinase 2): cardiofaciocutaneous syndrome 1 (OMIM:115150, 1/2); Cardiofaciocutaneous syndrome (ORPHA:1340, frequent)
- MTMR14 (myotubularin related protein 14): Autosomal dominant centronuclear myopathy (ORPHA:169189, occasional)
- MYF6 (myogenic factor 6): Autosomal dominant centronuclear myopathy (ORPHA:169189, occasional)
- NOTCH1 (notch receptor 1): Adams-Oliver syndrome 5 (OMIM:616028)
- NRAS (NRAS proto-oncogene, GTPase): Linear nevus sebaceus syndrome (ORPHA:2612, very frequent)
- PDCD10 (programmed cell death 10): Familial cerebral cavernous malformation (ORPHA:221061, frequent)
- PIK3CA (phosphatidylinositol-4,5-bisphosphate 3-kinase catalytic subunit alpha): Familial cerebral cavernous malformation (ORPHA:221061, frequent)
- PTEN (phosphatase and tensin homolog): Cowden syndrome (ORPHA:201, frequent)
- RNU4-2 (RNA, U4 small nuclear 2): neurodevelopmental disorder with hypotonia, brain anomalies, distinctive facies, and absent language (OMIM:620851, 1/45)
- RYR1 (ryanodine receptor 1): Autosomal dominant centronuclear myopathy (ORPHA:169189, occasional)
- SMAD4 (SMAD family member 4): juvenile polyposis/hereditary hemorrhagic telangiectasia syndrome (OMIM:175050, 1/1)
- TEK (TEK receptor tyrosine kinase): Blue rubber bleb nevus syndrome (ORPHA:1059, very frequent)
- THSD1 (thrombospondin type 1 domain containing 1): lymphatic malformation 13 (OMIM:620244, 1/1)

Further genes annotated to more specific terms (3):
MAP3K3, ATP2B1, ESCO2
